PMC6329125-12920 2019 Article 473.nxml--UP
Homo sapiens, Enrichr library Rummagene signatures

Study: PMC6329125
Set type: gene sets mined from supplementary tables of open-access papers
Resource: https://rummagene.com/

Labelled up (10):
- CUEDC2 (CUE domain containing 2)
- DTNB (dystrobrevin beta)
- GGA2 (golgi associated, gamma adaptin ear containing, ARF binding protein 2)
- GPAT4 (glycerol-3-phosphate acyltransferase 4)
- PPP1R16A (protein phosphatase 1 regulatory subunit 16A)
- RAB11A (RAB11A, member RAS oncogene family)
- RALGDS (ral guanine nucleotide dissociation stimulator)
- SCOC (short coiled-coil protein)
- SHB (SH2 domain containing adaptor protein B)
- TFG (trafficking from ER to golgi regulator)
